semaphorin-plexin signaling pathway
Xenopus tropicalis, Gene Ontology annotations

The series of molecular signals generated as a consequence of a semaphorin receptor (composed of a plexin and a neurophilin) binding to a semaphorin ligand.

Identifier: GO:0071526
Synonyms: semaphorin-plexin signalling pathway
Parent terms: is a cell surface receptor signaling pathway
Aspect: biological process
Evidence codes: IBA biological aspect of ancestor; IEA electronic annotation

Genes annotated directly (2):
- met (MET proto-oncogene, receptor tyrosine kinase): acts upstream of or within, IEA
- plxna3 (plexin A3): acts upstream of or within, IEA

Genes annotated directly: acts upstream of or within, IEA | involved in, IBA (9):
- sema4d (semaphorin 4D)
- plxna4 (plexin A4)
- plxnd1 (plexin D1)
- plxna2 (plexin A2)
- plxnc1 (plexin C1)
- plxnb3 (plexin B3)
- plxna1 (plexin A1)
- plxnb2 (plexin B2)
- plxnb1 (plexin B1)

Genes annotated directly: involved in, IBA (16):
sema3a sema3b sema3c sema3d sema3e sema3f sema3fl sema4a sema4b sema4c sema5b sema6a sema6b sema6c sema6d sema7a
